# PMC9528698-NIHMS1835045-supplement-Supp Table 20 11.Xlsx-Control TTN-Gene TTN

Organism: Homo sapiens
Source: Enrichr library Rummagene kinases
Set type: gene sets mined from supplementary tables of open-access papers
Resource: https://rummagene.com/

Genes (356):
A4GALT, ACE2, ACTB, ACTG1, ACTR3, ACVRL1, ADA, ADAMTS14, ADAMTS4, ADAMTS9, ADGRB3, ADH1A, ADH1B, ADH1C, ADM, AGBL5, AKR1C1, AKR1C2, AKR1C3, AKR1C4, ANGPT2, ANGPTL1, ANLN, APLNR, APOC1,
APOD, APOE, ATP1B3, B2M, BCL3, BHLHE40, BMPER, BRK1, BTG1, BZW2, C1R, C3, C7, CA1, CA3, CATSPERB, CCBE1, CCL11, CCL13, CCL19, CCL2, CCL8, CCN1, CD63, CDC42EP2,
CDH12, CDKN3, CDSN, CEBPD, CENPF, CENPI, CENPK, CFD, CHRDL2, CIT, CLCF1, CLSPN, CLVS1, CNTN5, CNTNAP5, COL15A1, COL6A2, COPS8, COXFA4L2, CSF1, CTHRC1, CTSC, CXCL12, CYFIP2, DDX5,
DGKI, DIAPH3, DLGAP5, DLK1, DMWD, DOCK2, DPP6, DUSP4, EAF1, EDNRB, EIF2S2, EIF4A1, EIF4G3, ELANE, EMILIN1, EMP3, ENO1, EPHA6, EPHB1, ESR2, FABP4, FAIM2, FAM227B, FAR2, FASN,
FGF10, FGF18, FGF7, FICD, FILIP1L, FMNL1, FOSL1, FRMD3, FRMPD4, FST, FTH1, FTL, FUOM, GNL3, GPSM2, GPX3, GRID2, GRIN2B, GRIN2C, GSTP1, GTSE1, H3-3A, H3-5, HAS2, HES1,
HIC1, HSD11B1, HTRA3, ICAM1, ID1, ID2, ID4, IER3, IER5L, IFITM2, IFITM3, IGF2BP2, IGFBP4, IGSF6, IL18R1, IL1R1, IMPDH2, INSRR, INSYN2B, IQGAP3, ISG20, JUNB, KAZN, KBTBD4, KCNJ6,
KCNQ1, KIF18B, KLHL5, KNG1, KNL1, LAMA4, LAPTM4A, LDLR, LDLRAD2, LGALS2, LIPG, LIPI, LOXL2, LPCAT2, LRP1, LRP1B, LRP4, LRRC9, LSAMP, LSP1, MAOA, MAP1LC3A, MAPRE1, MARCHF1, MARCHF3,
MARCKSL1, MEDAG, MELK, MGP, MGST1, MICOS10-NBL1, MKRN3, MLLT11, MLXIPL, MROH2B, MRPS34, MT1X, MT2A, MYH13, MYH4, MYH6, MYL6, MYO1H, NAMPT, NBL1, NDUFS3, NEURL1, NGF, NID2, NOL7,
NOVA1, NPPC, NR4A1, NRG3, NRP1, OSTC, PAMR1, PANX1, PAPPA2, PCBP1, PCBP3, PDE10A, PDE1A, PDGFRB, PECAM1, PGF, PI15, PLA2G2A, PLAC9, PLAU, PLAUR, PNRC1, POLA2, POLD2, POLQ,
PPIB, PPL, PRB1, PRB2, PRB3, PRB4, PRH1, PRH2, PSMD4, PTBP3, PTCHD1, PTGFR, PTGIR, PTGIS, PTMA, PTPRE, RAB11A, RABIF, RAN, RARRES1, RCC1, RGS4, RHBDD2, RIPOR3, RNF24,
RPL11, RPL12, RPL13, RPL13A, RPL21, RPL22L1, RPL23A, RPL27, RPL3, RPL31, RPL6, RPL7, RPL8, RPLP0, RPLP0P6, RPLP1, RPLP2, RPS11, RPS12, RPS13, RPS15, RPS17, RPS18, RPS19, RPS2,
RPS28, RPS5, RPS6, RPS8, RPS9, RTRAF, RXYLT1, S100A4, S100A6, SATL1, SCOC, SEL1L2, SELENOM, SEPTIN9, SERP1, SERPINE1, SERPINE3, SERPINF1, SERPINH1, SGO2, SH3BGRL3, SH3GL2, SH3PXD2A, SLC17A9, SLC1A2,
SLC2A14, SLC2A3, SLC7A1, SMG6, SNRPE, SNRPG, SNRPGP15, SNTG1, SNX32, SOCS3, SOCS5, SPCS2, SPDYE4, SPOCK3, SPRTN, SREBF1, SRM, SRPRB, SRPX, SRSF2, STC2, STK10, SYN3, TBX20, TCEAL8,
TIMELESS, TIMP1, TLL1, TM4SF1, TMC5, TMEM150C, TMEM165, TMEM208, TMEM41B, TMSB4X, TMTC2, TNFAIP6, TNFRSF12A, TNFRSF1A, TOP2A, TPBG, TRIM47, TSPAN11, TUBA1B, TUFM, TYMP, TYR, URM1, VMP1, VWCE,
WDR4, WT1, ZC3H12A, ZFP36, ZNF35, ZNF367

Study: PMC9528698
